Organism: Danio rerio
Source: Gene Ontology annotations
Aspect: biological process
Evidence codes: IMP mutant phenotype

Genes annotated directly (1):
- cdh5 (cadherin 5): acts upstream of or within, IMP PMID:23698350

GO term: blood vessel endothelial cell delamination involved in blood vessel lumen ensheathment
Any blood vessel endothelial cell delamination that is involved in blood vessel lumen ensheathment.
Identifier: GO:1902354
Parent terms: is a blood vessel endothelial cell delamination; part of blood vessel lumen ensheathment
